Proteus vulgaris: curated Gene Ontology annotations
Source: UniProt-GOA
Evidence codes: IC inferred by curator; IDA direct assay; IMP mutant phenotype; IPI physical interaction; ISS sequence or structural similarity

8-oxo-7,8-dihydrodeoxyguanosine triphosphate pyrophosphatase activity (molecular function, GO:0035539)
- mutT (8-oxo-dGTP diphosphatase): enables, ISS

DNA-binding transcription factor activity (molecular function, GO:0003700)
- higA (Antitoxin HigA): enables, IC PMID:24257752

RNA endonuclease activity (molecular function, GO:0004521)
- higB (Endoribonuclease HigB): enables, IDA PMID:19423702

mRNA binding (molecular function, GO:0003729)
- higB: enables, IDA PMID:19423702

protein binding (molecular function, GO:0005515)
- higA: enables, IPI with UniProtKB:Q7A225 PMID:24257752
- higB: enables, IPI with UniProtKB:Q7A224 PMID:24257752

protein heterodimerization activity (molecular function, GO:0046982)
- higA: enables, IDA PMID:24257752

ribosome binding (molecular function, GO:0043022)
- higB: enables, IMP PMID:19423702

succinate dehydrogenase (quinone) activity (molecular function, GO:0008177)
- frdB (Fumarate reductase iron-sulfur subunit): enables, ISS
- frdA (Fumarate reductase flavoprotein subunit): enables, ISS

toxin sequestering activity (molecular function, GO:0097351)
- higA: enables, IDA PMID:8645296; enables, IDA PMID:19423702; enables, IDA PMID:24257752

transcription cis-regulatory region binding (molecular function, GO:0000976)
- higA: enables, IDA PMID:24257752

translation repressor activity (molecular function, GO:0030371)
- higB: enables, IDA PMID:19423702

plasma membrane (cellular component, GO:0005886)
- frdB: located in, ISS
- gdx (Guanidinium exporter): located in, ISS
- frdA: located in, ISS

RNA catabolic process (biological process, GO:0006401)
- higB: involved in, IDA PMID:19423702

negative regulation of cell growth (biological process, GO:0030308)
- higB: involved in, IDA PMID:8645296

negative regulation of cell population proliferation (biological process, GO:0008285)
- higB: involved in, IDA PMID:8645296

negative regulation of translation (biological process, GO:0017148)
- higB: involved in, IDA PMID:19423702

plasmid maintenance (biological process, GO:0006276)
- higB: involved in, IDA PMID:19423702

regulation of DNA-templated transcription (biological process, GO:0006355)
- higA: involved in, IC PMID:24257752
